Transcription factor: ZNF440 (zinc finger protein 440)
Species: Homo sapiens
Database: DoRothEA, low-confidence levels D and E
Confidence scale: A (highest, curated) to E (lowest, predicted from motifs or co-expression)

Confidence E, positive mode of regulation (415):
ACSF2, MKRN2OS, PRKAB1, CYP2R1, PIGB, HOOK1, AP1G1, DCST1, ZNF551, ANAPC7, NAT1, WDR11, FRK, GNAI2, CHAF1B, ZNF433, MYO5C, SFT2D2, GRAMD2A, FANCI, CCNE2, SGPL1, RAPGEFL1, TET3, PEX11B,
G2E3, FAT2, ZBED5, ZNF57, NUP50, ZNF662, AREL1, SSH2, MYO19, PGAP3, ACY1, TC2N, ZNF552, ZNF92, RREB1, CD81, WDR55, AP5M1, TRAF4, COX18, ZNF736, TSSK4, ACSS2, POLR2J3, SPINT1,
RASGRP1, EBP, DPY19L3, CEP85, LLGL2, ZNF121, COG2, RASSF6, GOLGA6L9, RPS6KA1, HDAC1, RAB27B, KRTCAP3, ULK3, SLC16A5, GGT6, ZNG1C, CFAP73, DNAJC16, DHRS11, SMPD2, NUDT19, SNX15, F11R, PIGN,
LRRC56, CRYAB, ZNF85, CCNC, EPRS1, PTPN3, ZNF799, ANGEL2, GSTO2, FAM221A, LINS1, PLPP6, ZNF432, ZNF549, EDRF1, AMMECR1, ZBTB24, DDX52, GK5, RCAN3, DENND1B, MUC20, ASTE1, ARRDC1, RAB11FIP4,
ZNF264, ZNF124, ICA1, RNFT1, SLC35A3, EZH2, SLC52A1, ZNF587B, NDC1, TMEM41B, PYROXD1, RHBG, ENTPD5, TRIM13, DHX32, GOLGA6L10, RHBDL2, ACOX1, MYO6, EXPH5, ZNF468, SLC18B1, CCDC138, MIX23, COX6B2,
ZNF557, SLC25A14, MED23, ENTPD7, SPRYD4, GIPR, DGKA, PRR22, CCAR2, PDSS1, SMPDL3A, MIOS, IFNLR1, SLC39A9, PROSER1, SIKE1, CKMT1A, IQANK1, MAPKAPK5, MGME1, NIF3L1, QTRT2, CXADR, MTHFD2L, IRAK4,
TMEM41A, ZNF195, RTL10, RAB26, LRBA, SIDT1, ZNF562, ZNF273, SULT1B1, SLC22A23, ZDHHC6, ZNF225, ARHGAP32, ARFGEF2, LGR4, AP1S3, KRTCAP2, ABHD17C, OXNAD1, MTPAP, CIAO1, CDC42BPG, PMS2, RASSF7, ZNF107,
OSBPL3, POLR2B, DARS2, USP46, MAPK13, ZSCAN16, RELCH, IRF6, CNTD1, STXBP2, ZBTB33, L2HGDH, ZNF611, NOL9, TOR2A, ABCD3, TGFA, ZNF714, CASP2, ARFIP2, ZSCAN25, CDCP1, C6orf132, EPS8L2, KIAA1217,
BRIP1, ZDHHC23, IREB2, MCTP2, APPL2, MBNL3, NHSL3, TMEM68, ORMDL1, ELMO3, ABO, MACIR, ZNF711, NBEAL2, FANCD2, TMEM236, MTX1, VHL, BRCC3, LMLN, SERINC5, NEK8, MYL9, LY75, CCDC125,
CSTF1, NRG4, AFDN, CCDC88C, APH1A, PGBD4, CDS1, C2orf15, USP43, RIPK3, DEF6, ZNF675, DNASE1L1, PRRG4, LRRC57, ZNF587, FASTKD3, ZNF69, ZNF439, RDH13, PASK, COQ4, ZKSCAN1, TMEM168, UNC93B1,
ACER3, ATP7B, SH3RF2, ATAD5, TTC22, HELLS, MFN1, RNPEP, JUP, CNOT11, ARHGAP27, SLC22A5, CNNM4, SDR42E1, LETM1, PROM2, NIPAL2, MASP2, CLDN4, ZNF701, CCNF, HSPA14, PRKCZ, CD46, SACK1H,
MTMR1, EXOC1, SPRTN, ZNF175, MARVELD2, CYP3A5, RASEF, SLC26A2, SIPA1L3, BCL2L15, TRMT2B, CCNJ, CHFR, LTB4R2, C6orf136, AP1G2, MAP3K1, LYPD6B, WDR37, ZNF169, RBAK, IL17RB, MCCC2, DNM2, ACVR1B,
CORO2A, ZNF165, TESMIN, BORA, NAA40, AVL9, SPIRE2, LRIG2, ERVW-1, TYW5, ATP6V1A, KICS2, ZNF44, SLC25A16, CEPT1, PRORP, GALNT3, ABCA5, GSS, SELENOI, IL17RE, DHX33, ADPGK, DBF4, FZD6,
GTF3C2, GRAMD1C, PLEKHH1, ZNF606, SAMD12, PDCD6, SETD6, PRPF40A, RHPN2, RFWD3, LAMB3, STIL, ZNF43, NDFIP2, MTG1, ZNF682, DLK2, ZSCAN29, AKAP9, PHAF1, ACTB, MYH14, TMEM254, KIN, CASP3,
ODF2L, WDFY2, CLN3, ZNF700, PLK1, GEN1, EIF2AK1, SH2D3A, MARVELD3, PIGO, GCSAM, MPPE1, SLC51A, NFATC2IP, CKMT1B, LMTK2, C1orf174, RECQL5, SLC25A10, BRI3BP, SFXN1, ARHGAP11B, SAR1B, PDCD4, SACK1F,
RBM45, CRYBG1, CASP8, C6orf62, C1orf74, SIRT7, CC2D1B, STX19, ZNF829, ARHGAP8, PFKFB2, SMC6, LARP4B, IKBKB, ZDHHC13, SEPSECS, XPNPEP1, MED14, SH3BP2, OCIAD2, ZNF101, RSPH1, SPATA18, SGK3, CTNND1,
SLC37A1, CROT, VAV3, TMEM33, SLC37A4, TMEM9B, ELAPOR1, ABHD11, ALG6, ORC1, DMAC2L, TKFC, CMTR2, MYCL, ZNF3
